Gene set: CAPAN2
Species: Homo sapiens
Database: Harmonizome dataset CCLE Cell Line Gene Expression Profiles
Set type: cell line
Association: gene-cell line associations by differential expression of gene across cell lines
Measurement: gene expression by microarray

High expression (274):
SNCG, C4orf36, COX6B2, PKD1L2, PCBD2, CXCR6, LOC100506797, LINC00525, TMBIM6, PPP1R36, CDC25C, ITGB6, TMEM35B, TGM2, SMIM7, VSIR, DNAH3, HACL2, FBXL2, RNF207, GJB3, KLK6, SCD, ARHGAP42, IFITM10,
RHBDL2, MILR1, RARRES1, CST6, SLC20A2, PSMD13, TMEM179B, HOXA-AS3, FANK1, ZDHHC6, ERG28, MVD, CDON, AMPD3, B3GNT3, TMEM53, FUT2, GPR39, EBP, TMCO4, LOC440434, ACTR3C, TMEM41B, TMPRSS5, ALOX12P2,
GUCY1B2, TMEM219, FGF19, HOXA-AS2, LINC00615, MSLN, MUC1, M6PR, ORMDL2, MMRN2, MIA2, IFT172, TNNI2, LEMD1, GALE, ANKRD22, TXK, UNC93B1, C11orf71, TLR3, CFAP126, C1GALT1C1, MYH16, LOXL4, ASCC1,
TFF2, MMEL1, TCAIM, PHACTR3, SMIM15, PCSK7, CHID1, MPZL2, APLP2, LOC644656, MIR4500HG, FGF3, C1orf116, PGLS, PIGV, SLC35A1, SIGIRR, HKDC1, TMEM218, GALC, MOB2, TAPBPL, CLDN4, ALS2CL, INPP4B,
MESD, REX1BD, HEXA, SNX12, NEURL3, KCP, SUMF1, PANX1, ADGRG4, CHST6, TMBIM1, CDC42BPA, LOC171391, MAT2A, ZNF214, TMEM9B, SYCE1L, SLC75A1, EPB41L4A, GPR32, FKBP2, B3GALT5, KANSL1-AS1, LCN2, WNT10A,
SLC29A2, LZIC, AK7, RARG, LRTOMT, MST1R, INSIG2, HCAR1, LOC100131347, POU2F3, COQ2, RNF141, CRCT1, UBAC2, ST14, OCIAD1, AGTRAP, PHKG1, FOXL1, TMEM128, PLEKHA7, RNF13, CTSD, ARHGAP12, SLC15A1,
CMTM7, CASP14, PRSS22, VWA5A, ADAM32, KRABD1, ADGRF1, PPP3CA-DT, SPTLC1, RFXANK, CITED4, ERO1A, SEC11A, WIZ, PLAAT3, ME3, PLEKHA8P1, ANXA11, TMEM139, ZBED2, CATSPER1, ELOVL1, CNGA1, IL15RA, ALDH3B1,
ZDHHC20, ICMT-DT, PLBD1, TMPRSS4, LPAR2, PIH1D2, CD151, PROSER2, FAM9A, TACSTD2, TMEM42, TMEM125, LIPH, TMEM170A, NECTIN2, DDOST, HFE, ANO1, CDA, TALDO1, STYK1, MED18, CLCF1, EI24, SLC52A3,
SMUG1, CIDEC, SLC26A9, REEP3, STOML1, HYAL4, LRRN1, SYPL1, FNDC3B, PSENEN, MAJIN, MUL1, ARFIP1, SYT8, IL23A, UBD, HSD17B11, PAQR5, UPK3B, WBP2NL, MMP28, EFCAB11, ITGB4, R3HDML, POLD4,
AQP5, GMNC, DHCR7, MGST2, GET4, TRAV25, DCTD, HS3ST1, SKAP2, ERAP1, IRAG1-AS1, TSPAN18, ADAM28, MET, OOEP, ATAD1, MAGIX, DNAJB12, SCCPDH, MIR31HG, FUCA1, VWA1, TAF10, PAQR7, NALCN,
SLC35D2, ERAP2, RASSF7, KRT84, MSMO1, SULT2B1, KLK8, CD46, PPARG, LINC01465, DRC12, ANO9, CHST4, SFR1, SIAE, JHY, IGDCC4, ESAM, FAM149B1, TSPAN1, GJB2, ZNF688, CNKSR1, SPA17

Low expression (262):
SMU1, SP8, PDHX, FEM1A, STXBP4, MIEF1, HPS5, FLACC1, NUP210L, TIMM44, GBP1P1, AP4E1, LIN7C, ZNF385D, ADGRE3, CCDC34, RPL23AP32, ANKRD13B, GTF2H1, DPYS, ERC2, KDM2B, HERC2, CAPSL, ST13,
KCNJ11, MOG, ABCA9, BRAP, GLO1, USP8, DENR, NEUROG1, DZIP1L, PKD1, KCMF1, METAP2, SLC25A38, KCNA4, RSL24D1, PRMT3, RAMP2, ZNF770, LDHB, NAP1L1, ZNF271P, RHOQ, TMEM268, EOMES, WDR91,
KDM4B, SMARCA4, PRG2, UNC119B, LIMD2, SBNO1, CDH13, LOC145694, CCT6A, ESS2, BMPER, CAMTA2, WDR47, TBC1D24, SPTY2D1, RHOT1, PSMD9, LOC100507221, EBF4, GPR62, DPH5, BMP10, COPS2, AOC2, C19orf18,
CD96, INTS15, SNX30, TRPA1, UBR2, LHX8, MAB21L1, EIF1, CD81, KRR1, MRPL42, TRIM39, POU2AF1, TTL, ADAMTS10, RELL2, RNASE2, IGLV3-19, AMPD2, DLG2, LACRT, CASP5, SMR3A, TSPYL1, LOC100130700,
PRDM4, LIN7B, TTF2, NFIX, FES, FAM8A1, PPDPFL, LINC02905, FBXO9, HSD17B3, CECR2, CCL23, PIK3C2A, OBP2B, HAND2, XPOT, ZYG11B, SLC26A6, ZIC1, TSG101, EFS, SSBP3, HIC2, PDXP, ATP6V1G3,
ZNF821, BCORL1, CMTR1, LOC285423, GIT2, RTCB, UBE2N, ISX, ST8SIA5, SRF, SLC35D1, GOLGA3, HGFAC, TSLIG3A, MECP2, LOC100506406, SUPT6H, TJAP1, RPAIN, LOC441179, DDHD1, HBS1L, ACSM1, H1-1, ZCCHC7,
TNPO2, PAAF1, PRUNE2, SAGE1, GDF11, GOT1L1, XPNPEP3, LOC100631378, NKX2-2, LOC100505635, MAPK6, RABGGTB, KRTAP19-3, FRS3, DNAJA2, GIMAP4, DDX54, OR1G1, EIF2S2, STIM1, IFT20, NLRP7, CSNK1E, PID1, ZBTB9,
TLN1, GCAT, PCYT1B, LOC100128361, ZNF84, HECTD4, MAP6D1, RIMBP2, LOC100506548, KY, EIF3J, PXK, TARS3, PITPNA, LOC285095, RLIG1, DLG4, ARL8A, ATPAF1, CDK12, LLPH, TRPV6, ART4, KCNV2, VPS53,
HECTD3, MCUR1, RNF111, SLC25A3, ANAPC5, MIDN, COX11, RWDD2A, APOBR, RPF1, KIR2DL1, FBXL16, KRT222, TEX2, TVP23A, CRYM, PDGFRA, GSTA4, ABITRAM, H4C2, ABCF1, CALCA, H3-3B, ZNF106, OSBPL8,
SERBP1, EIF1AX, ATG4D, SPART-AS1, EIF2B1, SLC7A3, RNF8, GOLGA8A, ZBTB39, TRIAP1, LRP5L, CCBE1, ZNF451, CCDC63, PTP4A1, RAVER1, S100B, RABEP1, KRTAP9-9, SERAC1, PPP1CB, TBCD, NUFIP2, NR0B2, RFPL2,
SOX12, PRR3, GPR84, HSCB, LRRC41, USP30, PEBP1, ELAVL2, XAB2, TP53I13, CCAR2, CCT2
